Organism: Schizosaccharomyces pombe
Source: PomBase single-locus phenotype annotations

Genes whose perturbation gives this phenotype (2):
- ase1 (antiparallel microtubule cross-linking factor Ase1): ase1delta (deletion, microscopy) PMID:18562692
- ned1 (lipin, phosphatidate phosphatase Ned1): ned1+ (wild_type, Overexpression, microscopy) PMID:12376568

Phenotype: abnormal centromere localization
A cell phenotype observed in the vegetative growth phase of the life cycle in which the localization of one or more centromere(s) is abnormal.
Identifier: FYPO:0001778
Synonyms: abnormal centromere localisation; abnormal centromere localization during vegetative growth; abnormal kinetochore localization
Parent terms: is a abnormal protein complex localization
